Organism: Rattus norvegicus
Source: Rat Genome Database disease ontology annotations
Evidence codes: ISO sequence orthology; ISS sequence or structural similarity

Genes annotated directly (4):
- Dspp (dentin sialophosphoprotein): ISO from CTD; ISO from OMIM; ISO PMID:11116156; 2 more
- Col1a2 (collagen type I alpha 2 chain): ISO from ClinVar PMID:16705691
- Kif5b (kinesin family member 5B): ISO from ClinVar
- Col1a1 (collagen type I alpha 1 chain): ISO PMID:11286811; ISO from ClinVar PMID:12362985

Further genes annotated to more specific terms (4):
Mia3 Pten Ryr1 Trip11

Disease: dentinogenesis imperfecta
A tooth disease characterized by discolored, opalescent teeth that has material basis in mutation in the DSPP gene on chromosome 4q22.
Identifier: DOID:4154
Synonyms: capdepont teeth; Dentinogenesis Imperfecta 1; Dentinogenesis Imperfecta, Shields Type 2; Dentinogenesis Imperfecta, Shields Type Ii; DENTINOGENESIS IMPERFECTA TYPE 2; Dentinogenesis Imperfecta without Osteogenesis Imperfecta
Parent terms: is a autosomal dominant disease; is a tooth disease; is a Tooth Abnormalities
Child terms with annotated genes: osteogenesis imperfecta type 1 (4); Autosomal Dominant Deafness 39 with Dentinogenesis Imperfecta 1 (1); Odontochondrodysplasia (2); Dentinogenesis Imperfecta, Shields Type 3 (1)
